# Immunity deficiency

Organism: Homo sapiens
Source: Enrichr library PheWeb 2019
Set type: genes mapped to variants associated with a trait
Resource: http://pheweb.sph.umich.edu/

Genes (25):
- BTBD9 (BTB domain containing 9)
- CADM1 (cell adhesion molecule 1)
- CDH13 (cadherin 13)
- CLMP (CXADR like cell adhesion molecule)
- COBLL1 (cordon-bleu WH2 repeat protein like 1)
- CSMD1 (CUB and Sushi multiple domains 1)
- EDA (ectodysplasin A)
- ENSG00000228144
- FOXE3 (forkhead box E3)
- KRTAP20-3 (keratin associated protein 20-3)
- KRTAP21-1 (keratin associated protein 21-1)
- KRTAP21-3 (keratin associated protein 21-3)
- LINC02914 (long independently transcribed non-coding RNA 2914)
- LLPH (LLP homolog, long-term synaptic facilitation factor)
- LMF1 (lipase maturation factor 1)
- LRRTM4 (leucine rich repeat transmembrane neuronal 4)
- PRKG1 (protein kinase cGMP-dependent 1)
- PTPRT (protein tyrosine phosphatase receptor type T)
- RP11-127H5.1
- SGCB (sarcoglycan beta)
- SLC25A31 (solute carrier family 25 member 31)
- SYN3 (synapsin III)
- TMBIM4 (transmembrane BAX inhibitor motif containing 4)
- USP25 (ubiquitin specific peptidase 25)
- ZNF729 (zinc finger protein 729)
